Curated Gene Ontology annotations of one organism
Evidence codes: ISS sequence or structural similarity

cytochrome-c oxidase activity (molecular function, GO:0004129)
- MT-CO2 (Cytochrome c oxidase subunit 2): enables, ISS; contributes to, ISS

mitochondrial inner membrane (cellular component, GO:0005743)
- MT-CO2: located in, ISS

respiratory chain complex IV (cellular component, GO:0045277)
- MT-CO2: part of, ISS

Organism: Rusa unicolor
